# Runx3 (runt related transcription factor 3) (part 1 of 4)

Organism: Mus musculus
Source: UniBind robust binding sites
Method: ChIP-seq peaks with a well-placed motif match, within 1000 bases of a transcription start site; from most of the collection's experiments

Genes with a site, most supported first (9847):
Mief2, Mir5100, Alkbh7, Arpc3, Ttc41, Glipr1, ENSMUSG00000114665, ENSMUSG00000114446, Creld2, Alg12, Runx1, Msh6, Stard9, B4galt1, Gpn2, Klhl21, Gm9768, Nup54, Copg1, Mylpf, Tbc1d10b, Cenpw, Tspyl4, Ddx21, Gm47257,
ENSMUSG00000055872, Ndufs7, Med7, Trpv2, Pnpla8, Gm47096, Pcnp, Lnpep, Slc25a23, Gm7400, Nedd4l, Gm50228, Zfp91, Lpxn, Gm44505, Nfkb2, Cytip, Atp8b4, Adnp, Otud6b, Tmem59, Tceanc2, Rpl22, Brpf1, Gm43935,
Atg7, Atf7ip, Gm44140, Kcnn4, Irf3, Bcl2l12, Bola2, Slx1b, AI467606, Fbrs, Rab8a, Gm16091, Kri1, Yipf2, Timm29, Gtf2a2, ENSMUSG00000101395, Ube2f, Ing5, Rassf5, Cep350, ENSMUSG00000102833, 1700029M03Rik, Arhgap30, ENSMUSG00000104351,
ENSMUSG00000110958, Rwdd1, Gm48045, Gm31992, Gm46234, Arhgap45, Csnk1g2, Mob3a, ENSMUSG00000054027, Rapgef6, Dhrs11, 4930502E09Rik, Mrpl45, Limd2, ENSMUSG00000075480, Armc7, Unk, Rab10os, Tmem229b, ENSMUSG00000102888, Nedd9, ENSMUSG00000114585, ENSMUSG00000113631, Fhit, Gm36738,
Tnrc6b, Itgb7, Ift57, E4f1, Antkmt, Gm17382, Rhoq, Smad4, Polr2g, Wdr5, Gpd2, ENSMUSG00000054181, Sh2d2a, Tnfaip8l2, ENSMUSG00000088185, Gm43435, Slc35a1, Hemgn, Dmac1, Itgb3bp, Nrdc, Snora44, ENSMUSG00000064949, Snora16a, Snhg12,
ENSMUSG00000105911, Rsbn1l, Abhd1, Slbp, ENSMUSG00000106834, Triap1, Gatc, Mospd3, ENSMUSG00000105408, ENSMUSG00000097321, Trbv1, Gm38276, Arl6ip5, Nop2, Kptn, Zfp607b, Zfp74, ENSMUSG00000063623, Snrnp70, Klf13, Gm45206, Ing1, Slc25a4, Zfp963, Pgls,
Gm17571, Pde4a, Shisa5, Wdr13, Arid5a, Gm38062, ENSMUSG00000099959, Ly9, Sde2, Hsd11b1, 4930598N05Rik, Scml4, Ptbp1, E130317F20Rik, Hsp90b1, ENSMUSG00000092686, Lta4h, ENSMUSG00000112402, Limk2, Ppp3r1, Itk, Dhrs7b, Gm10392, Tnrc6c, Usp36,
Cpsf3, ENSMUSG00000062352, Cmpk2, Prkch, Fam161b, Coq6, Gm26839, H2bc6, H1f4, ENSMUSG00000080741, Cmah, Cks2, Sema4d, Fancc, ENSMUSG00000102282, Tent4a, F2r, Iqgap2, ENSMUSG00000114586, Chd8, Irf9, Gzmb, Gm30246, Gm9395, Card6,
Sharpin, Maf1, Grap2, Rbx1, Trap1, Zc3h7a, Dynlt1b, Rps2, Snora64, Snora78, ENSMUSG00000090101, Pglyrp2, Mad2l1bp, Gm17133, Calm2, Ercc3, Epg5, Pcx, ENSMUSG00000098974, ENSMUSG00000043488, Neat1, ENSMUSG00000098986, Slc3a2, Ms4a6b, ENSMUSG00000100529,
Sfr1, Gm37520, Cntrl, Gabpb1, ENSMUSG00000098024, AI847159, Nop56, Pcna, ENSMUSG00000087377, Tm9sf4, Samhd1, Eya2, Ect2, 1700125G22Rik, Atp11b, Iqgap3, Rfx5, Lrif1, Tmem167b, Larp7, Zgrf1, Atosb, Magoh, Trappc3, Orc5,
6030443J06Rik, ENSMUSG00000106269, Nub1, Fam53a, ENSMUSG00000097271, Rchy1, Thap6, Lin54, ENSMUSG00000088742, Pebp1, Ubc, Gm10382, Casp2, Tax1bp1, Gm43966, Vopp1, Suclg1, Sfxn5, Isy1, Hnrnpf, M6pr, Ercc1, Pou2f2, Sertad3, Garre1,
Zfp507, E130304I02Rik, Emc10, Garin5a, Pold1, Cyth2, Gm45444, Polg, ENSMUSG00000108599, Mrpl48, Rab6a, Art2b, Pgap2, Nup98, Smpd1, Tmem41b, Ccp110, Il21r, Tspan32, Erich1, ENSMUSG00000074461, Gm16350, Golga7, Gm45412, Ints10,
Myo9b, Haus8, Gm26887, Usb1, Zfp319, Psmd7, Zfp821, Mbtps1, Snai3, Piezo1, Spg7, Birc3, Cep57, Fam76b, Usp3, Snhg5, Rnf123, Arih2, Nktr, Gm28095, ENSMUSG00000102650, Creb1, Cnppd1, Retreg2, Rnu4atac,
ENSMUSG00000107722, Ubxn4, Lax1, ENSMUSG00000102363, Gm37856, Drc8, Traf5, Gm26879, Adat2, Pex3, Rps12, Gm23130, Zbtb24, Mical1, Mtres1, Egr2, ENSMUSG00000112433, Stk11, Sf3a2, Plekhj1, Timm13, Dohh, Prdm4, Ikbip, Apaf1,
Ppp1r12a, Cdk4, B4galnt1, Arhgap9, Ccdc117, Urgcp, Ube2d-ps, Polm, Ccm2, Gm11998, Actr2, Zfp672, ENSMUSG00000087347, Mir132, Mir212, Mir22hg, Inpp5k, Myo19, Pigw, Cltc, Cdk12, Atp6v0a1, Amz2, Jpt1, Srp68,
Jmjd6, Mettl23, Birc5, ENSMUSG00000085434, ENSMUSG00000113669, G2e3, S2bpcox16, Synj2bp, Gm17191, ENSMUSG00000091947, Papln, Batf, Rcor1, ENSMUSG00000102524, ENSMUSG00000105438, Ighv1-12, ENSMUSG00000082396, H4c8, Gm11335, ENSMUSG00000084788, ENSMUSG00000085603, Rgs14, Hnrnpk, Rmi1, Tut7,
ENSMUSG00000114354, Srd5a1, Nsun2, Cep72, Rfesd, F2rl2, Lgals3, Nuggc, ENSMUSG00000088971, Mir5130, Kctd12, Gm54621, Retreg1, Otulinl, Rpl30, ENSMUSG00000115685, Spag1, Gm19510, Sla, Ptk2, Gm49066, Atf4, Samm50, Nup50, Ddx23,
Tmbim6, Soat2, Prr13, Hapstr1, Gspt1, Mir1945, Eif2b5, Lsg1, Polq, Tigit, Gtpbp8, Plcxd2, Cd96, Cd47, Mettl26, ENSMUSG00000089622, Zfp870, Cnpy3, Plcl2, Ubxn6, Mtpap, Thoc1, Map3k2, Hspa9, Dctn4,
Poli, Haus1, Atp5f1a, Znhit2, Eef1g, Gm28935, Stambpl1, Armh3, 4930505N22Rik, Pnpla7, Mrpl41, Pmpca, Entr1, Qrfp, Rbm43, Dync1i2, Hat1, Madd, Alkbh3, Shld1, Cst7, Necab3, Acss2, Pigt, ENSMUSG00000085129,
Samd10, Rab33b, Gm38160, ENSMUSG00000106508, Pmf1, S100a3, Prpf3, Gm26594, Bola1, Wars2, Lamtor5, Ppa2, Gm43254, Fam219a, Dnai1, Trmo, Col15a1, Kti12, Kif2c, Map7d1, Rps6ka1, Usp48, 5031425E22Rik, Eif2b4, Snx17,
Zfp512, ENSMUSG00000106950, Jakmip1, Ppat, Paics, Gm17122, ENSMUSG00000094377, ENSMUSG00000096243, Ywhag, Mafk, Foxk1, Smim30, 1110019D14Rik, Atp6v1f, Avl9, Ppm1k, Herc3, Kdm3a, Mogs, 1600020E01Rik, Aak1, Gm45217, Tmf1, Parp11, Gm20715,
Dmac2, Sirt2, Nfkbib, Gtf2h1, Hps5, Herc2, Gm34121, Tm2d3, Sec11a, ENSMUSG00000109383, Il16, Rab30, ENSMUSG00000074024, Clns1a, Rsf1os2, Fhip1b, Eef2k, Ndufab1, Lat, Letm2, ENSMUSG00000043794, Ell, Ccdc124, Gtpbp3, Adcy7,
Got2, Exoc3l, Tmem123, Mrpl4, Acp5, Usp28, Cox5a, 4930554C24Rik, Atr, 1700065D16Rik, ENSMUSG00000097777, Manf, ENSMUSG00000090207, Klhdc8b, Glb1, Tmppe, Gm33460, Ly96, Il18r1, Il18rap, Stat1, Gm37760, Cyp20a1, ENSMUSG00000094834, Stk25,
Gm28536, Dtymk, Gm26616, Gm38140, Camsap2, Uchl5, Ro60, Gm29170, Rgs1, 4930523C07Rik, ENSMUSG00000104111, Atf6, ENSMUSG00000053925, Pea15a, Traf3ip3, Gm33728, Fyn, Gtf3c6, ENSMUSG00000065870, Snord3a, Snx3, Atg5, Tbc1d32, Prf1, Jmjd1c,
Cdk1, Agpat3, Gm47992, Mbd3, Map2k2, Tbxa2r, Osbpl8, Tmbim4, Mir8104, Tsfm, Ptges3, Coq10a, Osm, Nudcd3, A730071L15Rik, Pno1, Dnaaf10, Ccdc88a, Rtn4, Zfp62, Sar1b, Skp1, Kif3a, A430108G06Rik, ENSMUSG00000086039,
Slc36a3os, Aldh3a2, Sack1g, Slc25a35, Per1, Dbil5, Gemin4, Abr, Phf12, Supt6, Sdf2, Unc119, ENSMUSG00000070354, Evi2a, Slfn2, Znhit3, Zfp652, ENSMUSG00000064491, Mtnap1, Vcf1, Trim65, Ccdc40, Tbc1d16, P4hb, Aspscr1,
Id2, Adi1, Cbll1, ENSMUSG00000096349, Psma6, 5830428M24Rik, Ppm1a, Wdr89, Zfp36l1, Abcd4, Nek9, Gm47196, Calm1, Gpr68, Cpsf2, Ndufb1, Lgmn, Vrk1, ENSMUSG00000094787, Esyt2, Ggps1, Arid4b, H4c4, Serpinb6b, Bphl,
Rnf182, Faf2, Rnf44, B4galt7, Hnrnpa0, Isca1, ENSMUSG00000089875, Zfp729a, ENSMUSG00000114923, Tmem161b, A230107N01Rik, A630019I02Rik, Pde4d, Tcstv4, Il3ra, Ttc5, Dad1, Abhd4, Oxa1l, Mrpl52, Ngdn, Tm9sf1, Gm49747, Gmpr2, Nedd8,
Ptk2b, Kctd9, Cdca2, Lcp1, Kbtbd6, Commd6, Rpl37, Dap, Ropn1l, Gm49208, Slc25a32, Dcaf13, Trps1, Mir1907, Scrib, Plec, Catsperq, Rac2, Mrtfa, Cyb5r3, Gm49463, Gxylt1, Ccnt1, ENSMUSG00000091050, Lmbr1l,
Nckap5l, Bin2, Aaas, Gm36246, ENSMUSG00000087168, Rsl1d1, 2610020C07Rik, Mpv17l, Pdxdc1, Zfp148, 1700007L15Rik, Fbxo40, Ccdc191, Qtrt2, ENSMUSG00000022639, Hspa13, Ifngr2, Tmem50b, Setd4, C2cd2, Scaf8, Gm21926, Synj2, Mrpl18, Tcp1,
Psmb1, Tbp, Zfp13, Srrm2, Pkd1, Telo2, Axin1, U2af1, Akap8l, Sh3gl1, Ralbp1, ENSMUSG00000117335, Ndc80, Mettl4-ps1, Lbh, ENSMUSG00000063087, Epc1, Mir1893, Gm28529, Rock1, Wdr36, Tesmin, Gm2141, Tcirg1, Ssh3,
Ccs, Ccdc87, Sf3b2, Gm50203, Snx32, Znrd2, Gm50387, Ehd1, Gm14963, Gm50198, Gm25855, Gm25894, ENSMUSG00000108414, Fen1, Tmem258, Gm45116, Cstf2t, Ppp1r3c, Entpd7, Cnnm2, Xpnpep1, Add3, Smndc1, ENSMUSG00000117768, 4833407H14Rik,
Shoc2, Bbip1, Ccdc186, Ablim1, Dennd10, Prpf18, Arhgap21, Gm13375, Traf2, Ptpa, Usp20, Sh2d3c, Arhgap15, Gm13481, Arl6ip6, Prpf40a, Dhrs9, Scrn3, Cirsr, Hnrnpa3, Gm24574, P2rx3, Dgkz, Slc35c1, Prrg4,
Rcn1, Rmdn3, Ndufaf1, ENSMUSG00000104603, Duoxa2, Duox2, Cep152, Snrnp200, 1810024B03Rik, Dusp2, Xrn2, Rbm39, Sla2, Fitm2, ENSMUSG00000053353, Rtf2, LOC118568483, Rae1, Gmeb2, ENSMUSG00000048106, Hps3, Ttc14, Serp1, Eif2a, Gpr171,
Mir8120, Pdcd10, Map9, Mef2d, Cct3, Tsacc, Ash1l, Dap3, Ints3, Zfp687, ENSMUSG00000085956, Cd160, Csde1, Lrig2, ENSMUSG00000105659, Arln, 4933405D12Rik, Gm43005, Sec24b, Lef1, Pkn2, 9530052C20Rik, Gm43646, Selenof, Hs2st1,
Odf2l, Mcoln2, Gm24395, Ccnc, Map3k7, Mdn1, ENSMUSG00000081592, Ubap2, Fancg, Tln1, Creb3, Dennd4c, Gm24468, Pde4b, Tut4, Efcab14, Ccdc17, C530005A16Rik, Ccdc163, Mmachc, Gm12862, Ccdc30, Psmb2, Clic4, Spen,
Dnajc11, Vwa1, Abcb8, Prkag2, 2900005J15Rik, Insig1, Gm26608, ENSMUSG00000101678, Gtf3c2, Zfp513, Mrpl33, Yes1, Tmem129, Tacc3, Bod1l, Gm43184, Gm43183, Gm43176, Rell1, Uso1, Gm17092, 5430416N02Rik, ENSMUSG00000098711, ENSMUSG00000098793, Gm42690,
Pgam5, Chek2, Hscb, Selplg, Naa25, Kdm2b, Rhof, Ccdc62, Aacs, Gtf2ird2, Plod3, Znhit1, ENSMUSG00000029720, Fbxo24, Lrch4, Spacdr, Mad1l1, Iqce, Zfp12, Pan3, ENSMUSG00000087647, Gm15409, ENSMUSG00000108207, Gm15411, Sem1,
Tes, Gm15473, Fam3c, Fmc1, Lrrc61, Spmip4, Nod1, Gars1, Il12rb2, Tgoln1, Dguok, Tex261, Cct7, Pradc1, Sec61a1, Gm44430, Zfp637, Zfp239, ENSMUSG00000042087, Kdm5a, ENSMUSG00000107946, Lockd, Arhgdib, Ube2m, Atp1a3,
Cic, Samd4b, Gmfg, 1600014C10Rik, Nkg7, Rpl13a, Gm45282, Mphosph10, Mcee, Fes, Uvrag, Gm45185, Rnf169, Taf10, Arl6ip1, Nsmce1, Zfp688, ENSMUSG00000109137, Stk32c, Lrrc27, Gm45328, Mtg1, Cd151, Gm10575, Nap1l4,
Nsd3, Brf2, Saraf, Gm29243, Tnks, ENSMUSG00000054247, Vps37a, Cnot7, Pcm1, Zfp868, Gmip, Cilp2, Arrdc2, Gm45449, Brd7, Cyld, Arl2bp, Sntb2, Gse1, 1700016A09Rik, Taf5l, Sesn3, Pin1, Eif3g, Tyk2,
Gm27240, Cbl, Cenatac, Mpzl3, Gm48840, Npat, Atm, Psma4, AY074887, Nrg4, Tmem266, Ppcdc, Clpx, Ciao2a, Elovl5, Cdc50a, 4930429F24Rik, ENSMUSG00000099016, Snx14, Rassf1, ENSMUSG00000102300, Qrich1, Fbxl2, Gm4668, Azi2,
Med14, Gm14634, Ddx3x, Hcfc1, Cxcr3, Tsc22d3, Kdm5c, Rps6ka3, Atp6v1h, Eloc, D030040B21Rik, Mcm3, Gm20587, Fam168b, ENSMUSG00000089767, Mrpl30, Mitd1, Tpp2, Nemp2, Stk17b, Gm37863, Clk1, Idh1, Pikfyve, Pnkd,
Ankzf1, Atg9a, Agfg1, ENSMUSG00000093782, Mir8096, Lrrfip1, St8sia4, Gm27184, Tmem185b, Elk4, Rbbp5, 6030442K20Rik, Ppp1r15b, Adipor1, Csrp1, Gm28556, Rgs18, Edem3, 2810414N06Rik, Ier5, Soat1, Cacybp, 4933417C20Rik, Pogk, Tfb2m,
Cnst, Lbr, Dusp10, 1700056E22Rik, Eprs1, ENSMUSG00000097261, Flvcr1, Batf3, Ints7, Dtl, Slc30a1, 1700034H15Rik, A330023F24Rik, Gm16897, Stxbp5, ENSMUSG00000112146, Nt5dc1, Tube1, Fam229b, Traf3ip2, Gm16364, Mfsd4b3-ps, Cd164, Cep57l1, Sesn1,
Pdss2, Ranbp2, Ccdc138, Tbata, Hk1, Hk1os, Herc4, ENSMUSG00000045391, Arid5b, Ggt5, Cabin1, Gm5134, Mcm3ap, Ybey, Lss, Adarb1, Itgb2, Pwp2, Cdc34, Mfsd12, ENSMUSG00000076228, Gm16106, Washc4, Fbxo7, ENSMUSG00000097692,
Cradd, Gm48851, Krr1, Mdm2, Nup107, Saxo6, Dyrk2, Xpot, ENSMUSG00000112417, Mirlet7i, ENSMUSG00000112237, ENSMUSG00000040195, ENSMUSG00000087163, Stat2, Pan2, Cs, Slc35e4, ENSMUSG00000084170, Pold2, ENSMUSG00000086839, Purb, Fignl1, Ppp4r3b, ENSMUSG00000086725, Sptbn1,
Ublcp1, Lsm11, Cyfip2, Mgat1, Hnrnph1, 2310033P09Rik, ENSMUSG00000072898, Tmem11, Pik3r6, Ctc1, Med31, 4930563E22Rik, Zzef1, Cyb5d2, Slc43a2, Crk, Taok1, Pigs, Lgals9, Ksr1, Rffl, Slfn8, Chad, Kat7, Gm11520,
Phb1, Zfp652os, Ccr7, Dnajc7, Nkiras2, Stat3, Retreg3, Tubg1, Rundc1, Gm27029, Ptges3l, Nbr1, Brca1, ENSMUSG00000085594, Ccdc43, Arf2, Tex2, Btf3-ps13, Ush1g, Otop2, ENSMUSG00000085072, Gga3, Mrps7, Unc13d, Wbp2,
Fbf1, Sgsh, Slc26a11, Baiap2, Gm11767, Dus1l, Qtgal, Cenpo, Ptrhd1, Ldah, ENSMUSG00000112694, Rhob, Ttc32, Rdh14, Ywhaq, Gm4419, Sypl1, 4933406C10Rik, Ifrd1, Gm7008, Mir1938, Hectd1, ENSMUSG00000064663, Prpf39, Mgat2,
Rpl36al, Nemf, Arf6, ENSMUSG00000052673, Sos2, Dcaf5, Gm48296, Gm10433, Itpk1, Syne3, Glrx5, ENSMUSG00000088789, ENSMUSG00000113722, Gm16084, 4930465M20Rik, Evl, Inf2, Gpr132, ENSMUSG00000104422, Ighv8-7, ENSMUSG00000095197, Ighv1-82, Ncapg2, D430020J02Rik, Mplkip,
Sugct, Cdk13, Gm7614, ENSMUSG00000105014, Prss16, Gm11292, Abt1, H3c7, H2bc9, Serpinb9, Serpinb6a, Ripk1, Rpp40, Gm48746, Gcnt2, ENSMUSG00000114662, Zfp169, ENSMUSG00000053181, Susd3, Fgd3, Tmed9, Zfp738, Zfp493, Trip13, Brd9,
Lysmd3, Polr3g, Mblac2, Ccnh, Rasa1, Tmem167, Xrcc4, Enc1, ENSMUSG00000114282, Gpbp1, Gm15287, ENSMUSG00000089785, Mir3075, Dennd6a, Sh3bp5, Gnpnat1, Gm43766, Mcpt8, Cpap, Elp3, Ccar2, Slc39a14, Dok2, Med4, ENSMUSG00000089733,
Kbtbd7, Spry2, Fbxo4, Il7r, Gm10389, Cpq, Cox6c, Ankrd46, Ncald, Atp6v1c1, Tbc1d31, Efr3a, Zfp623, Exosc4, Dgat1, Lrrc24, C030006K11Rik, Il2rb, Mfng, Lgals1, Maff, Mief1, 4930483J18Rik, Rangap1, Aco2,
Phf5a, Xrcc6, Desi1, Ttll1, Siral2, Zbed4, Pim3, Chkb, ENSMUSG00000079242, Gm44502, Rabl2, Slc38a1, Pfkm, Senp1, ENSMUSG00000097150, 4930578M01Rik, Troap, Gm34284, Gm25897, Zfp740, Tarbp2, Calcoco1, Cbx5, Hnrnpa1, Nlrc3,
ENSMUSG00000084304, Cdip1, Anks3, Dnaaf8, Glyr1, Ubn1, Cebpd, Ppil2, Abcc5, Tra2b, Gm31814, Lpp, Xxylt1, Dynlt2b, Lrch3, Wdr5b, Tmem39a, Gm49734, Spice1, Cd200r4, Nit2, ENSMUSG00000097876, Tbc1d23, 1700022E09Rik, Tiam1,
Mis18a, ENSMUSG00000116782, Son, Gart, B230307C23Rik, ENSMUSG00000097874, Arid1b, Ezr, ENSMUSG00000085705, Riok2, Gm53028, Zfp54, Zfp52, 9330136K24Rik, Tnfrsf12a, Prss30, Rnps1, D330041H03Rik, Snord60, Ndufb10, Unkl, Atp6v0e, Pim1, Gm26885, Ubash3a,
Gm49999, Myo1f, Cdc5l, B230354K17Rik, Rftn1, Satb1, Mpnd, Chaf1a, Hdgfl2, Safb2, Safb, Ranbp3, Gm49866, Ankrd12, Spdya, Spdyaos, Haao, Ttc7, 4833418N02Rik, Foxn2, Crem, Gm6225, Ccny, Pik3c3, ENSMUSG00000065145,
Diaph1, Trim36, ENSMUSG00000103616, Cep120, Nars1, Gm50368, Impa2, Seh1l, Gm26910, Adnp2, Cyb5a, A930001C03Rik, Rbm4b, Ap5b1, Malat1, Arl2, Ppp2r5b, Ccdc88b, Hnrnpul2, Ttc9c, Fth1, Zfand5, Tjp2, Plgrkt, Ranbp6,
Kif11, Pdlim1, Avpi1, Zfyve27, R3hcc1l, Cutc, Cox15, Fbxw4, Oga, Hps6, Gm50281, ENSMUSG00000097636, Eif3a, Csf2ra, Il2ra, Trdmt1, Arrdc1, Tubb4b, Surf6, Rexo4, Slc2a6, Cercam, ENSMUSG00000039798, BC005624, Ciz1,
Traf1, Rab14, Ttll11, Zbtb6, Rabgap1, Zbtb26, Ssb, Ift70a1, Clp1, Arfgap2, Harbi1, Atg13, Cd44, Scg5, Dph6, Gm13972, Mapkbp1, Gm28042, ENSMUSG00000087458, Jmjd7, Capn3, Coxfa4l3, Astl, Morrbid, Chchd5,
Vps16, Pced1a, Tmx4, Sec23b, Dtd1, Crnkl1, Cfap61, Gzf1, Fam110a, Commd7, Ndrg3, Snhg17, Ppp1r16b, Acot8, Zswim3, Slc35h1, Zmynd8, Gm14321, Ptpn1, Zbp1, Zgpat, Arfrp1, Lime1, Tcea2, Polr3k,
Armc1, ENSMUSG00000082766, Tnik, Mfn1, Larp1b, Rnf13, Slc33a1, Tmem131l, Rps3a1, Gm37933, Chtop, S100a6, Snx27, Ciart, H4c14, Gm38227, Trim33, Mov10, ENSMUSG00000104835, Dennd2d, 2010016I18Rik, Gstm1, Sars1, Gm42893, Alg14,
Dnttip2, Sec24d, Snora24, ENSMUSG00000104960, Camk2d, Ostc, Trmt10a, Mttp, Bcl10, Prkacb, Gm40182, Srsf11, Lrrc40, Gm43362, ENSMUSG00000087049, Smim8, C9orf72, ENSMUSG00000084828, Nol6, ENSMUSG00000093185, Tgfbr1, Rad23b, Slc31a1, Fkbp15, Pole3,
4933430I17Rik, Tusc1, Mier1, Dnai4, Acot11, Dph2, St3gal3, Slc2a1, Sesn2, Gm12981, Sytl1, Sh3bgrl3, Aunip, Pnrc2, Cnr2, Hmgcl, ENSMUSG00000101493, Capzb, ENSMUSG00000048406, Plekhg5, Faap20, Nadk, Slc35e2, Gm25982, Gm37090,
Fam133b, Gm43017, Krit1, Ankib1, Cyp51, Ptpn12, Armc10, Fbxl13, Pmpcb, Chpf2, Nom1, Ost4, Preb, Ift172, Nelfa, Poln, Haus3, Sh3bp2, Mir7036b, Gm42867, Nop14, Grk4, Acox3, Zbtb49, Lyar,
Tmem33, Gm40314, Guf1, ENSMUSG00000107291, Nfxl1, Txk, Gm43499, Aasdh, Ythdc1, Utp3, Gm42602, Gm42601, Cfap299, Gbp9, Gfi1, ENSMUSG00000090030, Gm43592, Sart3, Iscu, Dynll1, ENSMUSG00000086368, Bicdl1, Aldh2, Gm42879, Sh2b3,
Fam216a, Gpn3, A930024E05Rik, Gm42651, Ogfod2, ENSMUSG00000085433, Kmt5a, Atp6v0a2, Vkorc1l1, Limk1, Polr2j, Lamtor4, Gpr146, Fbxl18, Actb, Zfp655, Zfp800, Snd1, Calu, Tnpo3, Cyren, Cnot4, Trbv15, Trbv17, Trbd1,
Zyx, Pole4, Rab43, Gm20705, Tmcc1, Csgalnact2, Apobec1, Slc2a3, Spsb2, ENSMUSG00000030337, Itfg2, ENSMUSG00000107896, Smim10l1, Etv6, H4c16, Gm43969, Aebp2, Gm44013, Pyroxd1, Tsen34, Mboat7, Leng8, D030047H15Rik, Gm45508, 9330104G04Rik,
Clasrp, Clptm1, Phldb3, Ccdc97, Akt2, Dyrk1b, Hnrnpl, Zfp568, Nfkbid, Proser3, Mir9769, Josd2, Pih1d1, Aldh16a1, Gm44645, Gm44686, Chaserr, Aen, Pex11a, Wdr93, Pde8a, ENSMUSG00000085080, Eed, E230029C05Rik, Tmem126a,
Gm44907, Ankrd42, Gm37008, Aqp11, Arrb1, Pold3, Arhgef17, Trim30c, Rrp8, Ilk, Mrpl17, Btbd10, Rras2, Rexo5, Eri2, Polr3e, Slc68a2, Cdr2, Kdm8, Cln3, Apobr, Kctd13, Zfp747, Bckdk, Tial1,
Gm32816, Acadsb, Ikzf5, Fam53b, Ptpre, Ppp2r2d, Mapk1ip1, Zfp511, Tubgcp2, Or13a19, Sirt3, Psmd13, Rplp2, Fadd, Trappc5, Gm45231, Ccl25, Elavl1, Cers4, Atp7b, Alg11, Plekha2, ENSMUSG00000110148, Ddhd2, Gm17484,
Plpbp, ENSMUSG00000091154, Gatad2a, Calr3, 1700030K09Rik, Slc35e1, Tom1, Gm45822, Mmaa, ENSMUSG00000097174, Scoc, Tecr, Mir8111, D8Ertd738e, Calr, ENSMUSG00000087685, Vps35, Orc6, ENSMUSG00000062704, Cfap20, Cnot1, 4930513N10Rik, Atp6v0d1, ENSMUSG00000104168, Edc4,
Mon1b, Cotl1, 4732419C18Rik, Gm45866, Gm45805, Alkbh8, Kbtbd3, Aasdhppt, Mmp27, Mtmr2, Panx1, Bkgd, Taf1d, Zfp317, Atg4d, Ilf3, AB124611, Ecsit, Bbs9, Gm38346, Dcps, Hyls1, Pate2, Usp2, Hmbs,
Zpr1, Zw10, ENSMUSG00000105991, Dlat, Sin3a, Clk3, Parp6, Gm5122, ENSMUSG00000088743, ENSMUSG00000094201, Snx1, Anxa2, Tex9, Cgas, Senp6, Lca5, Ibtk, ENSMUSG00000103715, Rwdd2a, Pgm3, Morf4l1, Plscr2, Dipk2a, ENSMUSG00000100522, Pxylp1,
Faim, ENSMUSG00000085168, Poc1a, Tmem115, Tusc2, Rbm5, Map4, Dhx30, Kif9, Klhl18, ENSMUSG00000098161, Oxsr1, Wdr48, Gm2449, ENSMUSG00000110730, Mid1ip1, Il2rg, ENSMUSG00000092463, Pin4, Jpx, ENSMUSG00000099189, Cstf2, Ap1s2, Mrpl15, Gm38372,
ENSMUSG00000088916, Tcf24, Cops5, Cspp1, Lactb2, Terf1, Tram2, Gm28287, Prim2, 1700001G17Rik, Rab23, Ptpn18, Inpp4a, ENSMUSG00000102231, Mgat4a, Tsga10, Gm26805, ENSMUSG00000102985, ENSMUSG00000102676, Slc67a2, ENSMUSG00000100701, Tex30, Nabp1, Stat4, Nab1,
Inpp1, Sf3b1, Hspd1, Hspe1, Mob4, 1700066M21Rik, 4930558J18Rik, Bzw1, Tmem237, ENSMUSG00000097573, Sumo1, Fam117b, Klf7, ENSMUSG00000093956, ENSMUSG00000093843, Rpl37a, Ctdsp1, Cul3, Rhbdd1, Armc9, Nucleolin, ENSMUSG00000073627, Arl4c, Dusp28, Capn10,
Septin2, Hdlbp, Sept2, D2hgdh, Fam174a, Gin1, Ppip5k2, Relch, Pign, Bcl2, Ptpn4, Tmem37, Ccdc93, Mgat5, Ccnt2, 2900009J06Rik, Mcm6, Slc41a1, Nuak2, Snrpe, Zbed6, Zc3h11a, Tmem183a, Rabif, ENSMUSG00000096712,
Ube2t, Ipo9, Ddx59, 9230116N13Rik, Rgs2, Ivns1abp, ENSMUSG00000100954, Tsen15, Gm28286, Fam20b, Cop1, Fasl, Suco, Slc19a2, Xcl1, Tiprl, Mpzl1, Nuf2, Uap1, Gm37748, Uhmk1, 4930500M09Rik, Sh2d1b1, Fcgr3, Cfap126,
Fcer1g, Usp21, Usf1, Alyref2, ENSMUSG00000094668, Pex19, Opn3, Chml, Psen2, Gm31728, Cnih4, Degs1, Disp1, Aida, Brox, Hlx, Mtarc2, Rab3gap2, Ppp2r5a, ENSMUSG00000097416, Gm32250, Mthfd1l, Rmnd1, Dcph1, Pcmt1,
Shprh, Ltv1, Bclaf1, ENSMUSG00000069713, Echdc1, ENSMUSG00000110830, Hint3, Zup1, Tspyl1, Smpd2, Ppil6, Crybg1, ENSMUSG00000075162, Ascc3, Mcm9, Serinc1, Lims1, P4ha1, Psap, Vsir, Adamts14, Lrrc20, D830039M14Rik, Sar1a, ENSMUSG00000112581,
Tysnd1, Vps26a, Srgn, Kifbp, ENSMUSG00000105203, Ddx50, Reep3, Cisd1, Gnaz, Rab36, Adora2a, Derl3, Slc19a1, Pofut2, Gm10941, Slx9, Rrp1, Pdxk, Gm47015, Med16, ENSMUSG00000095023, Arid3a, Tmem259, ENSMUSG00000095615, Klf16,
Abhd17a, Gm29093, Ap3d1, Sppl2b, Lsm7, Thop1, Pip5k1c, Hmg20b, Fzr1, Gm16104, Txnrd1, Gm38560, Gm17745, ENSMUSG00000055108, Rlig1, Bbs10, Rab21, ENSMUSG00000112301, Lgr5, Cpsf6, 4933411E08Rik, Cand1, Tbk1, Usp15, ENSMUSG00000099088,
Gm4129, Mettl1, Eef1akmt3, Gm47200, R3hdm2, Myl6b, Selenom, Smtn, 4921536K21Rik, Dusp18, Castor1, Sec61g, Sertad2, Peli1, Tmem17, Cct4, Fam161a, Pus10, Pex13, Cfap36, Psme4, Fbxw11, Npm1, Mat2b, Nudcd2,
Hmmr, Pttg1, Rnf145, Clint1, Sqstm1, Canx, Clk4, Msantd5l, Rmnd5b, Xtbd1, Vdac1, Zcchc10, Csf2, Hint1, Anxa6, Mfap3, Fam114a2, 2810021J22Rik, Trim11, 2310058D17Rik, Iba57, Shmt1, Prpsap2, Pigl, Ncor1,
Snord49b, Snord49a, 2410006H16Rik, Elac2, Rpl26, Cntrob, Trappc1, Cyb5d1, Naa38, Mpdu1, Mir1934, Cd68, Tnfsfm13, Tnfsf12, Nlgn2, Kctd11, Acap1, Spns2, Mettl16, Srr, Smg6, Rpa1, Smyd4, Prpf8, ENSMUSG00000109715,
Timm22, Myo18a, Nek8, Tlcd1, Ift20, Tnfaip1, Nlk, Evi2b, Utp6, Zfp207, Slfn5, Ccl3, Mrm1, Mmd, Utp18, Mbtd1, Gm11521, Phospho1, Cbx1, Gm11532, ENSMUSG00000085586, ENSMUSG00000093004, Cisd3, Rpl19, Med1,
Rara, Hap1, Klhl11, Naglu, Plekhh3, Ezh1, Dhx8, Tmub2, Atxn7l3, Kif18b, Map3k14, ENSMUSG00000078635, Arhgap27, Arhgap27os3, Gosr2, C130046K22Rik, ENSMUSG00000106014, Cdc27, Myl4, Taco1, ENSMUSG00000085255, Polg2, Cep95, Ddx5, Prkca,
Prkar1a, Cd300lf, Nat9, Slc38a12, Grb2, Tsen54, Recql5, Sap30bp, Rnf157, Mfsd11, Srsf2, Snhg20, ENSMUSG00000088529, Mir6516, Tmc6, Engase, Mir1932, Slc38a10, ENSMUSG00000085636, Arhgdia, ENSMUSG00000102881, Cenpx, Lrrc45, Fn3k, Asxl2,
1110002L01Rik, Dtnb, Hpcal1, Adam17, Gm49586, Klf11, Rrm2, Kidins220, ENSMUSG00000113774, Hbp1, Ccdc71l, Polr1f, Snx13, Arl4aos, ENSMUSG00000064489, Eapp, Sec23a, Trappc6b, Fbxo33, Klhdc2, L2hgdh, Dmac2l, Atl1, Map4k5, Sav1,
Psma3, Arid4a, 3110056K07Rik, Dhrs7, Syne2, Mthfd1, Gm47525, Exd2, Erh, Slc39a9, Sipa1l1, Zfyve1, Psen1, Mideas, Ylpm1, Acyp1, Jdp2, Gm47863, Ttll5, Erg28, Tgfb3, Gm48008, Slirp, ENSMUSG00000079036, Ptpn21,
1700064M15Rik, Gm19951, Dglucy, Gm20702, Lyset, Moap1, Gm47672, Papola, Wars1, Wdr25, Ppp2r5c, ENSMUSG00000113361, Hsp90aa1, Mok, 4921507G05Rik, Eif5, Gm15996, Atp5mj, Ighv9-4, ENSMUSG00000094694, Ighv1-47, Ighv8-4, ENSMUSG00000094075, ENSMUSG00000105605, Zfp386,
ENSMUSG00000093765, Gm48079, Gdi2, Heatr1, Psma2, Mrpl32, AW209491, ENSMUSG00000105715, Stard3nl, Gm42683, Gpr141, Aoah, H2ac13, H2bc13, H3c10, H2ac15, H2bc15, ENSMUSG00000105580, Zfp184, Gm11280, H4c9, H2bc11, H2ac11, ENSMUSG00000105433, Gm48356,
Zfp322a, H3c4, ENSMUSG00000105924, Hfe, Mrs2, Cdkal1, Gmds, ENSMUSG00000113965, Gm15908, Prpf4b, Txndc5, Eef1e1, Gfod1, Sirt5, Nol7, Ninj1, Card19, Tspan17, Pdlim7, Zfp367, Gm47513, ENSMUSG00000110393, Ptdss1, Mterf3, Zfp712,
ENSMUSG00000114516, Zfp456, Gm28041, Zfp87, Gm26965, Clptm1l, Exoc3, Ell2, Arb2a, Arrdc3, ENSMUSG00000114554, Cox7c, Atg10, Arsb, Gm47210, Wdr41, Gm48138, Gfm2, Nsa2, Tnpo1, Rad17, ENSMUSG00000052293, ENSMUSG00000078941, Srek1, Depdc1b,
ENSMUSG00000090358, Il6st, Pelo, Gm10734, Mrps30, ENSMUSG00000097411, Kctd6, Cep15, Gm49355, Ngly1, Oxsm, Top2b, Rpl15, Nkiras1, Saysd1, Dnajc9, Ppp3cb, 1810062O18Rik, Zswim8, Ndst2, Ap3m1, Adk, Vdac2, Gm26660, Arf4,
ENSMUSG00000090861, Appl1, ENSMUSG00000093034, Tasor, Ccdc66, Pbrm1, Ankrd28, Dph3, Oxnad1, Ncoa4, Wdfy4, Mapk8, Wapl, ENSMUSG00000115007, Ghitm, Gch1, Gm49004, Osgep, Apex1, Hnrnpc, Mdp1, Cbln3, Khnyn, Gzmc, Ift88,
Xpo4, Ska3, Mrpl57, Zdhhc20, ENSMUSG00000090881, Cab39l, Setdb2, Cdadc1, Sacs, Kpna3, ENSMUSG00000102151, Fdft1, Xkr6, Rhobtb2, Zc3h13, Slc25a30, Epsti1, Rgcc, Wbp4, Elf1, Diaph3, Tdrd3, Pibf1, Dis3, Klf5
